Curated Gene Ontology annotations of one organism
Evidence codes: ISS sequence or structural similarity

NADH dehydrogenase (ubiquinone) activity (molecular function, GO:0008137)
- MT-ND4L (NADH-ubiquinone oxidoreductase chain 4L): enables, ISS

cytochrome-c oxidase activity (molecular function, GO:0004129)
- mt-co3 (Cytochrome c oxidase subunit 3): enables, ISS

mitochondrial inner membrane (cellular component, GO:0005743)
- mt-co3: located in, ISS

respiratory chain complex I (cellular component, GO:0045271)
- MT-ND4L: part of, ISS

respiratory chain complex IV (cellular component, GO:0045277)
- mt-co3: part of, ISS

Organism: Oncorhynchus clarkii
